regulation of macrophage inflammatory protein 1 alpha production
Homo sapiens, Gene Ontology annotations

Any process that modulates the frequency, rate, or extent of production of macrophage inflammatory protein 1 alpha.

Identifier: GO:0071640
Synonyms: regulation of CCL3 production; regulation of chemokine (C-C motif) ligand 3 production; regulation of MIP-1a production
Parent terms: is a regulation of chemokine production
Regulates: regulates macrophage inflammatory protein-1 alpha production
Child terms with annotated genes: negative regulation of macrophage inflammatory protein 1 alpha production (3); positive regulation of macrophage inflammatory protein 1 alpha production (2)
Aspect: biological process
Evidence codes: IEA electronic annotation; ISS sequence or structural similarity

Genes annotated directly (1):
- TREM2 (triggering receptor expressed on myeloid cells 2): involved in, IEA; ISS (occurs in microglial cell; has input CCL3) PMID:29518356

Further genes annotated to more specific terms (5):
- TRPV4 (transient receptor potential cation channel subfamily V member 4)
- SIRPA (signal regulatory protein alpha)
- CAMP (cathelicidin antimicrobial peptide)
- MEFV (MEFV innate immunity regulator, pyrin)
- ARG2 (arginase 2)
